# NCF1

Organism: Homo sapiens
Source: miEAA, miRTarBase mature

microRNAs (6):
- hsa-miR-3137
- hsa-miR-129-5p
- hsa-miR-20b-3p
- hsa-miR-5007-5p
- hsa-miR-8055
- hsa-miR-6812-3p
